choline binding (GO:0033265)
Homo sapiens, miEAA, GO Annotations indirect mature

microRNAs (6):
hsa-miR-1184, hsa-miR-4252, hsa-miR-4418, hsa-miR-509-3-5p, hsa-miR-509-5p, hsa-miR-7156-3p
